Organism: Caenorhabditis elegans
Source: WormEnrichr library GO Biological Process AutoRIF
Set type: genes linked to the term through PubMed papers that mention both

Genes (34):
atfs-1 bar-1 bcf-1 bli-3 cebp-1 cebp-2 daf-16 daf-2 duox-2 egl-9 elt-2 F46C5.9 ftn-2 hif-1 hlh-30 ins-1 ins-7 lbp-7 lbp-8 lys-7 mdt-15 mth-1 ndx-1 nlp-20 nlp-29
octr-1 pmk-1 skn-1 spp-1 thn-2 tir-1 tol-1 zip-2 zip-4

Gene set: defense response to Gram-negative bacterium (GO:0050829)
